Gene set: PMC5303736-Table 1.XLSX-Sheet5-Table S1-5 Differentially Methylated Genes In SW48 Cells Treated With 5-FU Versus Untreated Control STK36
Species: Homo sapiens
Database: Enrichr library Rummagene kinases
Study: PMC5303736
Set type: gene sets mined from supplementary tables of open-access papers
Resource: https://rummagene.com/

Genes (332):
TAFA2, CD1D, MESD, TENM2, PMS1, CSK, FBXL7, ZNF512, UNC13C, COL6A3, CRYZL1, H2AX, ZNF160, RAB12, ASTL, CYP4F11, SCRN1, MAF, PM20D1, ULBP2, OR4D2, PPOX, CACUL1, DPP10, DHX40,
CHL1, ABLIM1, DMXL1, PDE4B, KCNH1, DCAF8, PSMB1, BTN2A2, DERA, SPON1, SYNC, GNAO1, TRA2B, ADRA1A, RSL24D1, MUC4, OPRM1, ZNF709, PRDM1, UNC5D, ILF2, DAZ4, VAT1L, ZMAT4, WDR47,
EIF3A, PTPRQ, MDN1, ROPN1, GABRG3, NRCAM, MRPL46, EFCAB11, SLC25A38, TMED7-TICAM2, FHIP2A, RYR3, F11, SPTA1, MICAL3, RNF145, CYP4F2, RTN1, CHRAC1, RGS12, MNAT1, CENPB, USP12, ZNF189, USP25,
IRF8, ZNF208, LMO7, DYRK3, DEFB115, ME2, SRPK2, CDK6, FAM135B, GCM2, PIP, SNX9, OR8B12, FLI1, ACTR3, AGGF1, SLCO5A1, WWP1, XPNPEP1, RPS18, CHMP1B, MAP6, ZNF91, DYNC1I1, DDX6,
NCKAP1, CNOT12, ERCC4, ZBTB10, CNTNAP5, COL25A1, BTN2A3P, CD28, LRIG3, TXNIP, TLL1, RHEB, TRPC6, ORC4, GNL1, CDH11, ALDH3A2, PLAG1, ARID5B, KIAA0319, TANC1, HECTD1, DTL, CTNNA1, TRIM69,
USP7, SLC8A1, ID2, CERS5, EHF, ARHGAP11A, RASSF8, UBE2L5, ATRNL1, VPS52, MTMR6, TCERG1L, GBP2, POP4, LSG1, KNL1, GRIN2A, TSLP, PIGV, ZNF665, KLF5, SRSF1, CFAP126, DBF4, HSPA4L,
ZNF445, DPP6, UBE3A, DLG2, CDK10, TMEM243, AP4E1, SEMA5A, NTN1, BTN2A1, PDZRN3, ATP6V1C1, BCCIP, ZBTB44, RB1, GNE, SRP72, RERE, CYYR1, AOPEP, ANKH, CNTN4, SYNGAP1, CUX2, DAZL,
INO80D, HMGXB3, FAR2, NFRKB, STAC, ALOXE3, PAK1, TMEM132D, ZNF260, SUPT6H, SP5, GPR15, SCFD2, FBXO25, CLOCK, ZNF347, UBE2L3, PRKG1, SGO2, GBP1, ULBP3, SEPTIN9, GREM2, OVOL2, RFPL4B,
SH3RF3, ATP13A5, ZC3H4, ZNF521, EFCAB5, DBX2, PIK3R4, SHISA9, BCL11A, RBIS, CTNNA2, RAB5B, IFIT1B, ROPN1B, IFIT1, ADAP2, FOXN2, HFE, ZNF107, LIN54, GBP3, MAEA, ANKRD11, GRIA4, EHBP1,
HK2, CD36, KIF26A, KRTAP24-1, PCSK2, ZIK1, CDHR5, DOCK7, RIC1, KAT6B, UBR3, MRPS18B, NUP43, SPATS1, GRIA1, DLG5, NRBF2, UTP11, BCAT2, CMPK2, RGS7, ALK, SLITRK3, ZNF250, YOD1,
UBA6, FMNL2, RAB38, MED30, SHLD1, FRK, SFRP2, GALC, KCNMA1, PMP2, TMED7, SSR2, COBL, OR4D10, HIPK1, MAP4, HTR7, PTPRO, PIGN, GOT2, LDLRAD4, MAGEL2, PRRC2A, TRIO, DDIAS,
CYP4F12, CDH6, NAALAD2, MRPL35, CALCRL, INSYN2B, PSMD7, PDGFRB, LHCGR, RPL6, ST8SIA3, TFPI2, CLP1, SLC44A4, FGF10, AK9, INPPL1, ZNF729, HOXD8, SLC26A7, RAD54L2, TMEM242, RPS6KA2, LRPPRC, A1CF,
RIMS1, ULBP1, PDGFD, MEF2C, LYRM1, EBF3, DAZ3, CCT6B, WASF3, TSBP1, PNRC1, FBXO21, KMT5B, FSHR, TMEM18, BIRC3, ZNF99, CACNA1A, CHPF, BRD2, PTPN3, OR52J3, COL4A2, DAZ2, PTPRN2,
U2AF1, DOCK4, CBLN4, URB2, DAZ1, NR2C2, GPC6
